Disease: pseudohypoparathyroidism
Species: Mus musculus
Database: Rat Genome Database disease ontology annotations
Description: A metal metabolism disorder that is characterized by end-organ resistance to parathyroid hormone and/or a constellation of symptoms collectively termed Albright’s hereditary osteodystrophy, which include shortening and widening of long bones located in the hand or located in the foot along with short stature, obesity, and rounded face.
Identifier: DOID:4184
Synonyms: PHP
Parent terms: is a calcium metabolism disease; is a metal metabolism disorder; is a Metabolic Bone Diseases
Child terms with annotated genes: pseudohypoparathyroidism type 1C (1); pseudohypoparathyroidism type 1A (2); pseudohypoparathyroidism type 1B (4); pseudopseudohypoparathyroidism (1)
Evidence codes: IAGP association of genotype and phenotype; ISO sequence orthology

Genes annotated directly (3):
- Gnas (GNAS complex locus): IAGP from MouseDO; ISO PMID:10487696; ISO PMID:11600516; 3 more
- Gnasas1 (GNAS antisense RNA 1): IAGP from MouseDO
- Pth1r (parathyroid hormone 1 receptor): ISO from ClinVar PMID:25741868

Further genes annotated to more specific terms (3):
Ghsr Pthlh Stx16
